Set: GOMF_KERATIN_FILAMENT_BINDING
Species: Mus musculus
Database: MSigDB 2026.2.Mm, GO molecular function
Description: keratin filament binding
Exact source: GO:1990254

Members (6):
- Eppk1 (epiplakin 1)
- Fam83h
- Flg (filaggrin)
- Krt14 (keratin 14)
- Sirt1 (sirtuin 1)
- Vim (vimentin)
